Organism: Mus musculus
Source: miEAA, miRTarBase mature

microRNAs (1):
mmu-miR-26a-5p

microRNA set: Hsd11b1
